Gene set: inositol phosphate catabolic process (GO:0071545)
Species: Drosophila melanogaster
Database: FlyEnrichr library GO Biological Process 2018
Set type: genes annotated to a Gene Ontology biological process

Genes (13):
5PtaseI, CG17026, CG17027, CG17028, CG17029, CG6805, CG9389, CG9391, CG9784, Ipp, Ocrl, Pten, Synj
